Organism: Homo sapiens
Source: DisGeNET, all sources
Class: Neoplastic Process

Score 0.1 to 0.3 (1):
- SMARCB1 (SWI/SNF related BAF chromatin remodeling complex subunit B1)

Score below 0.1, mostly text-mined (11):
ALK MTOR ABL1 CCND1 MTTP PTEN SCT SMARCA1 VCL VEGFA CD274

Disease: Renal medullary carcinoma
UMLS: C4049328
